Organism: Caenorhabditis elegans
Source: WormEnrichr library Anatomy AutoRIF
Set type: genes linked to the term through PubMed papers that mention both

Genes (21):
- dig-1 (Mesocentin)
- dpy-20 (Protein dumpy-20)
- egl-15 (Myoblast growth factor receptor egl-15;receptor protein-tyrosine kinase)
- mec-2 (Band 7 domain-containing protein;Mechanosensory protein 2)
- mod-1 (Serotonin-gated chloride channel mod-1)
- rol-6 (Cuticle collagen rol-6)
- sax-1 (Serine/threonine-protein kinase sax-1)
- sax-3 (Protein sax-3)
- sax-7 (Fibronectin type-III domain-containing protein;Neuroglian)
- sel-12 (Presenilin sel-12)
- ser-1 (G-protein coupled receptors family 1 profile domain-containing protein)
- unc-116 (Kinesin heavy chain)
- unc-33 (Amidohydrolase-related domain-containing protein;Protein unc-33)
- unc-34 (VASP tetramerization domain-containing protein;VASP_tetra domain-containing protein;WH1 domain-containing protein)
- unc-40 (Netrin receptor unc-40)
- unc-44 (AO66 ankyrin;Ankyrin-2;Trans-sialidase;UNC-44;ZU5 domain-containing protein)
- unc-5 (Netrin receptor unc-5)
- unc-51 (Serine/threonine-protein kinase unc-51)
- unc-6 (Netrin unc-6)
- unc-76 (MitMem_reg domain-containing protein;UNC-76)
- zig-4 (Zwei Ig domain protein zig-4)

Gene list: body ganglion
